TIM23 complex
Homo sapiens, HGNC gene groups

Tim17 and Tim23 form the core of the complex onto which all other subunits assemble.   Complete translocation into the matrix is mediated by the import motor of the TIM23 complex, also referred to as PAM (presequence translocase-associated motor). mtHsp70 (encoded by HSPA1A, HSPA1B and HSPA1L,) is the central component of the import motor. Its ATP-dependent action, regulated by the J and J-like proteins DNAJC19 (aliases: Tim14/Pam18) and Tim16/Pam16 and the nucleotide exchange factor GRPEL1 (yeast ortholog Mge1), drives translocation of proteins across the inner membrane.    References: PMID:28857742, PMID:27590886, PMID:20100523.

Identifier: HGNC group 1552

Members (12):
HSPA1B TIMM23 TIMM44 GRPEL1 HSPA1A TIMM23B PAM16 TIMM17B HSPA1L TIMM21 TIMM17A DNAJC19
